# mmr

Organism: Homo sapiens
Source: Harmonizome dataset GeneRIF Biological Term Annotations
Set type: biological term
Association: gene-biological term associations from literature-supported statements describing functions of genes
Measurement: association by literature curation

A system for the correction of errors in which an incorrect base, which cannot form hydrogen bonds with the corresponding base in the parent strand, is incorporated into the daughter strand. The mismatch repair system promotes genomic fidelity by repairing base-base mismatches, insertion-deletion loops and heterologies generated during DNA replication and recombination. (Gene Ontology, GO_0006298)

Genes (24):
MSH3 ENG PMS1 ABL1 MSH6 MRC1 CDKN1A MUTYH BCL2 CD209 MGMT PINK1 KRAS MLH3 MIR21 MLH1 MSH2 EXO1 DTL NF1 MRE11 PMS2 BCR BRAF
